Disease: Clostridium difficile colitis
Species: Rattus norvegicus
Database: Rat Genome Database disease ontology annotations
Description: A colitis characterized by an overgrowth of Clostridium difficile bacteria.
Identifier: DOID:0060185
Synonyms: antibiotic associated colitis; clostridium enterocolitis; pseudomembranous colitis; pseudomembranous enteritis; pseudomembranous enterocolitis
Parent terms: is a colitis; is a Enterocolitis; is a Clostridium Infections
Evidence codes: ISO sequence orthology

Genes annotated directly (2):
- Il33 (interleukin 33): severity, ISO PMID:32156806 | treatment, ISO PMID:32156806
- Il23a (interleukin 23 subunit alpha): severity, ISO PMID:26455347
